Compound: WAY-297733
Species: Homo sapiens
Database: Probes & Drugs

Targets (7):
- ALDH1A1 (aldehyde dehydrogenase 1 family member A1): biochemical pActivity 4.95
- AMPC: biochemical pActivity 5.05
- FFP: biochemical pActivity 4.35
- HPGD (15-hydroxyprostaglandin dehydrogenase): biochemical pActivity 4.4
- IMPA1 (inositol monophosphatase 1): biochemical pActivity 5.2
- MAPT (microtubule associated protein tau): biochemical pActivity 4.45
- TSHR (thyroid stimulating hormone receptor): biochemical pActivity 4.5
